EIF4A3
Homo sapiens, miEAA, miRTarBase mature

microRNAs (60):
hsa-let-7a-5p, hsa-let-7b-5p, hsa-let-7c-5p, hsa-let-7d-5p, hsa-let-7e-5p, hsa-let-7f-5p, hsa-let-7g-5p, hsa-let-7i-5p, hsa-miR-1233-5p, hsa-miR-1273h-5p, hsa-miR-149-3p, hsa-miR-183-5p, hsa-miR-18a-3p, hsa-miR-202-3p, hsa-miR-26b-5p, hsa-miR-30b-3p, hsa-miR-3115, hsa-miR-3153, hsa-miR-324-3p, hsa-miR-331-3p, hsa-miR-3606-3p, hsa-miR-3622b-5p, hsa-miR-3689a-3p, hsa-miR-3689b-3p, hsa-miR-3689c,
hsa-miR-3929, hsa-miR-3976, hsa-miR-4458, hsa-miR-4478, hsa-miR-4500, hsa-miR-4668-5p, hsa-miR-4728-5p, hsa-miR-485-5p, hsa-miR-513a-3p, hsa-miR-513c-3p, hsa-miR-5197-5p, hsa-miR-548u, hsa-miR-561-3p, hsa-miR-593-5p, hsa-miR-6124, hsa-miR-665, hsa-miR-6733-5p, hsa-miR-6739-5p, hsa-miR-6778-5p, hsa-miR-6779-5p, hsa-miR-6780a-5p, hsa-miR-6785-5p, hsa-miR-6799-5p, hsa-miR-6871-5p, hsa-miR-6883-5p,
hsa-miR-6884-5p, hsa-miR-6888-5p, hsa-miR-7106-5p, hsa-miR-7160-5p, hsa-miR-7161-5p, hsa-miR-7162-3p, hsa-miR-8087, hsa-miR-877-3p, hsa-miR-98-5p, hsa-miR-99b-5p
